# Hyperinsulinism due to short chain 3-hydroxylacyl-CoA dehydrogenase deficiency ORPHA:71212

Organism: Homo sapiens
Source: Enrichr library Orphanet Augmented 2021
Set type: genes associated with a disease
Resource: http://www.orphadata.org/

Genes (101):
COQ9, UQCR10, SLC37A4, NDUFAB1, NDUFB4, ACADM, HINT1, DCTPP1, GOT2, PDHA1, HINT2, UQCRQ, COQ5, NDUFC1, HIBADH, ACAT1, MRPL24, UQCRC1, UQCRH, SUCLG2, IMMT, MRPL37, SLC25A5, PEBP1, COX5A,
NDUFS3, ATP5MC1, ETFA, HADHA, TMEM256, ATP5F1A, MRPL45, PRDX3, MRPL51, UQCRFS1, PXMP2, MRPL15, UQCRC2, SUCLG1, HADHB, LTAP1, NDUFS5, MRPS35, NDUFB9, TMEM106C, ATP5PO, AHCY, ATPAF1, GGCT, FH,
MCCC2, NUDT8, ECHS1, ATP5PF, PEX19, ATP5F1C, MRPS18B, ADH5, GNPAT, NDUFS2, TMEM14C, HADH, SCP2, TUFM, UNG, AIFM1, PMVK, SOD1, ALDH9A1, ATP5F1B, ISOC1, AKR7A2, NDUFA8, ECH1, PHYH,
VDAC2, ATIC, ATP5MC3, GLO1, PCCB, VDAC3, ATP5IF1, ESD, MDH1, SLC25A10, NAXE, COQ3, GOT1, COXFA4, MDH2, ATP5PB, RIDA, COA3, POLDIP2, SFXN4, GCSH, COX7C, MTCH2, SAMM50, STOML2,
DLD
